microRNA set: ZBTB40
Species: Homo sapiens
Database: miEAA, NPInter mature

microRNAs (1):
- hsa-miR-1226-3p
